# tRNA (uridine) methyltransferase activity

Organism: Dictyostelium discoideum
Source: Gene Ontology annotations
Aspect: molecular function
Evidence codes: IBA biological aspect of ancestor; IEA electronic annotation

Catalysis of the transfer of a methyl group from a donor to a uracil residue in a tRNA molecule.

Genes annotated directly (1):
- DDB_G0269348 (hypothetical protein): enables, IBA; IEA

Further genes annotated to more specific terms (1):
DDB_G0292448

Identifier: GO:0016300
Synonyms: tRNA (uracil) methyltransferase activity
Parent terms: is a tRNA methyltransferase activity
Child terms with annotated genes: tRNA (5-carboxymethyluridine(34)-5-O)-methyltransferase activity (1); tRNA(Ser) (uridine(44)-2'-O-ribose)-methyltransferase activity (1)
